CDK5
Homo sapiens, miEAA, NPInter mature

microRNAs (5):
- hsa-miR-186-3p
- hsa-miR-3184-3p
- hsa-miR-423-5p
- hsa-miR-485-3p
- hsa-miR-877-3p
